# EMD

Organism: Homo sapiens
Source: miEAA, miRTarBase mature

microRNAs (7):
- hsa-miR-1-3p
- hsa-miR-124-3p
- hsa-miR-125b-5p
- hsa-miR-25-3p
- hsa-miR-484
- hsa-miR-615-3p
- hsa-miR-92a-3p
